MAPK14 (Homo sapiens): relations recorded in MSigDB transcription factor motif sets

MAPK14 has its expression controlled by CEBPA; CEBPB; ELK1; EN1; ETS2; HSF1; HSF2; SOX5; SRF; STAT5A; STAT6; TCF3; ZEB1.